# hydrolase activity acting on acid anhydrides in phosphorus-containing anhydrides

Organism: Mus musculus
Source: miEAA, miRPathDB GO Molecular function mature

microRNAs (2):
- mmu-miR-3093-5p
- mmu-miR-710
